RPL18P4 (Homo sapiens): relations recorded in curated interaction databases

RPL18P4 interacts with HDLBP (BioGRID) [PMID 36244648]; RAF1 (BioGRID) [PMID 36244648].